Organism: Homo sapiens
Source: MSigDB 2026.2.Hs, GO biological process

Members (32):
- PDSS2 (decaprenyl diphosphate synthase subunit 2)
- DPM3 (dolichyl-phosphate mannosyltransferase subunit 3, regulatory)
- RPE65 (retinoid isomerohydrolase RPE65)
- DPM2 (dolichyl-phosphate mannosyltransferase subunit 2, regulatory)
- PDSS1 (decaprenyl diphosphate synthase subunit 1)
- AKR1C3 (aldo-keto reductase family 1 member C3)
- LSS (lanosterol synthase)
- COQ2 (coenzyme Q2, polyprenyltransferase)
- MVD (mevalonate diphosphate decarboxylase)
- MVK (mevalonate kinase)
- GGPS1 (geranylgeranyl diphosphate synthase 1)
- RDH10 (retinol dehydrogenase 10)
- DHDDS (dehydrodolichyl diphosphate synthase subunit)
- DHRS9 (dehydrogenase/reductase 9)
- RBP1 (retinol binding protein 1)
- DPM1 (dolichyl-phosphate mannosyltransferase subunit 1, catalytic)
- DHRS3 (dehydrogenase/reductase 3)
- CYP1A1 (cytochrome P450 family 1 subfamily A member 1)
- HMGCS2 (3-hydroxy-3-methylglutaryl-CoA synthase 2)
- IDI1 (isopentenyl-diphosphate delta isomerase 1)
- IDI2 (isopentenyl-diphosphate delta isomerase 2)
- PRMT3 (protein arginine methyltransferase 3)
- CRPPA (CDP-L-ribitol pyrophosphorylase A)
- ALDH1A3 (aldehyde dehydrogenase 1 family member A3)
- AOX1 (aldehyde oxidase 1)
- BCO1 (beta-carotene oxygenase 1)
- ALDH1A2 (aldehyde dehydrogenase 1 family member A2)
- PMVK (phosphomevalonate kinase)
- HMGCR (3-hydroxy-3-methylglutaryl-CoA reductase)
- HMGCS1 (3-hydroxy-3-methylglutaryl-CoA synthase 1)
- FDPS (farnesyl diphosphate synthase)
- ALDH1A1 (aldehyde dehydrogenase 1 family member A1)

Gene list: GOBP_ISOPRENOID_BIOSYNTHETIC_PROCESS
isoprenoid biosynthetic process
Exact source: GO:0008299
